Organism: Homo sapiens
Source: Harmonizome dataset GO Biological Process Annotations
Set type: biological process
Association: gene-biological process associations from curated gene annotations
Measurement: association by literature curation

Genes (17):
C1QBP, CELF4, HNRNPA2B1, PTBP1, PTBP3, RBM42, RBMX, RNPS1, SAP18, SFSWAP, SRSF10, SRSF12, SRSF4, SRSF6, SRSF7, SRSF9, U2AF2

Gene set: negative regulation of mrna splicing, via spliceosome
Any process that stops, prevents or reduces the rate or extent of mRNA splicing via a spliceosomal mechanism. (Gene Ontology, GO_0048025)
Link: http://amigo.geneontology.org/amigo/term/GO:0048025
